autosomal dominant nonsyndromic deafness 3A
Homo sapiens, Alliance of Genome Resources disease annotations

An autosomal dominant nonsyndromic deafness that is characterized by prelingual, high frequency hearing loss and has material basis in mutation in the GJB2 gene on chromosome 13q12.

Identifier: DOID:0110564
Synonyms: autosomal dominant deafness 3A; AUTOSOMAL DOMINANT NONSYNDROMIC HEARING LOSS 3A; DFNA3A
Parent terms: is a autosomal dominant nonsyndromic deafness
Evidence codes: IAGP association of genotype and phenotype

Associated genes (1):
- GJB2 (gap junction protein beta 2): implicated, IAGP
